TTI2 (Saccharomyces cerevisiae): relations recorded in curated interaction databases

TTI2 interacts with CCR4 (BioGRID) [PMID 29158339]; SSA1 (IntAct) [PMID 19536198]; SSA2 (IntAct) [PMID 19536198]; TTI1 (IntAct/BioGRID) [PMID 10688190, 16429126, 18719252].
TTI2 is in a complex with TTI1 (IntAct) [PMID 14681455].